Gene list: PMC4731966-13195 2015 167 MOESM9 ESM.xlsx-GSE36980 up-Unnamed 1
Species: Homo sapiens
Database: Enrichr library Rummagene signatures
Study: PMC4731966, GSE36980
Set type: gene sets mined from supplementary tables of open-access papers
Resource: https://rummagene.com/

Labelled up (51):
- ADAM28 (ADAM metallopeptidase domain 28)
- AEBP1 (AE binding protein 1)
- AHNAK (AHNAK nucleoprotein)
- ANGPT1 (angiopoietin 1)
- ANTXR1 (ANTXR cell adhesion molecule 1)
- ANXA1 (annexin A1)
- APLNR (apelin receptor)
- ARHGAP36 (Rho GTPase activating protein 36)
- ARRDC4 (arrestin domain containing 4)
- ART3 (ADP-ribosyltransferase 3 (inactive))
- AZGP1 (alpha-2-glycoprotein 1, zinc-binding)
- C4A (complement C4A (Chido/Rodgers blood group))
- C4B (complement C4B (Chido/Rodgers blood group))
- C4B_2 (complement component 4B (Chido/Rodgers blood group), copy 2)
- CD38 (CD38 molecule)
- CD44 (CD44 molecule (IN blood group))
- CP (ceruloplasmin)
- DDR2 (discoidin domain receptor tyrosine kinase 2)
- EFHB (EF-hand domain family member B)
- EMP1 (epithelial membrane protein 1)
- FAM81B (family with sequence similarity 81 member B)
- FLNC (filamin C)
- GABRE (gamma-aminobutyric acid type A receptor subunit epsilon)
- GJA1 (gap junction protein alpha 1)
- GMPR (guanosine monophosphate reductase)
- HSPB8 (heat shock protein family B (small) member 8)
- ID3 (inhibitor of DNA binding 3)
- ITGA2 (integrin subunit alpha 2)
- ITGB4 (integrin subunit beta 4)
- LMNTD1 (lamin tail domain containing 1)
- LPAR4 (lysophosphatidic acid receptor 4)
- PHYHD1 (phytanoyl-CoA dioxygenase domain containing 1)
- POSTN (periostin)
- PRRX1 (paired related homeobox 1)
- RND2 (Rho family GTPase 2)
- RPE65 (retinoid isomerohydrolase RPE65)
- SFRP4 (secreted frizzled related protein 4)
- SLC14A1 (solute carrier family 14 member 1 (Kidd blood group))
- SLC47A1 (solute carrier family 47 member 1)
- SLC47A2 (solute carrier family 47 member 2)
- SRPX (sushi repeat containing protein X-linked)
- SSPN (sarcospan)
- ST6GALNAC2 (ST6 N-acetylgalactosaminide alpha-2,6-sialyltransferase 2)
- SYTL4 (synaptotagmin like 4)
- TJP2 (tight junction protein 2)
- TTN (titin)
- TXNIP (thioredoxin interacting protein)
- VCAM1 (vascular cell adhesion molecule 1)
- VCAN (versican)
- WDR49 (WD repeat domain 49)
- WWTR1 (WW domain containing transcription regulator 1)
